eisosome filament
Aspergillus nidulans FGSC A4, Gene Ontology annotations

A filamentous cortical structure formed, in S. pombe, by the eisosome component Pil1.

Identifier: GO:0036286
Synonyms: linear eisosome
Parent terms: is a protein-containing complex; part of cortical cytoskeleton; part of eisosome
Aspect: cellular component
Evidence codes: IBA biological aspect of ancestor

Genes annotated directly (2):
- ANIA_03931 (protein pilB): part of, IBA
- ANIA_05217 (lipid-binding protein pilA): part of, IBA
